Organism: Homo sapiens
Source: DSigDB
Evidence: text mining of abstracts

Genes named with it (5):
- IL10 (interleukin 10): PMID 20438293, 20438293, 24191303, 24191303, 20618847, 23790892
- CBL (Cbl proto-oncogene): PMID 21914239, 21307572, 21862726, 21862726, 19520495
- BFAR (bifunctional apoptosis regulator): PMID 23609136, 21862726, 21383957, 21893226, 21893226, 19520495
- FES (FES proto-oncogene, tyrosine kinase): PMID 23497448, 23468223, 19819230, 24587105, 23985701, 23923645
- ALG11 (ALG11 alpha-1,2-mannosyltransferase): PMID 20655462, 20637498, 20700148, 22304929, 20852264

Compound: farnesol
